Organism: Mus musculus
Source: MSigDB 2026.2.Mm, GO biological process

Members (48):
Adrb1, Gper1, Cracr2a, Stimate, Kif5b, Kcna1, Cacnb3, Lrrc52, Pirt, Ctss, Scn1b, Nedd4l, Snap25, Stac, Amigo1, Stac3, Fgf14, Ntsr1, Edn1, Ehd3, Plcg2, Fgf13, Stim1, Cacnb4, Kcne2,
Ikbkb, Kcnc2, Lrrc26, Kcnk3, Atpsckmt, Kcnj11, Ednra, Lrrc55, Nipsnap2, Bmp4, Asph, Stim2, Casq1, Kcne3, Asic2, Stac2, Kcne1, Kcnc1, Cacna2d1, Hcn1, S100a1, Lrrc38, Prkg1

Gene list: GOBP_POSITIVE_REGULATION_OF_CATION_CHANNEL_ACTIVITY
positive regulation of cation channel activity
Exact source: GO:2001259
